DNA [cytosine-5]-methyltransferase 3A (DNMT3A)
Therapeutic Target Database, patented-recorded target

Gene: DNMT3A
Synonyms: M.HsaIIIA; Dnmt3a; DNA methyltransferase HsaIIIA; DNA MTase HsaIIIA; DNA (cytosine-5)-methyltransferase 3A
Class: Methyltransferase
EC number: EC 2.1.1.37
Function: DNA methylation is coordinated with methylation of histones. It modifies DNA in a non-processive manner and also methylates non-CpG sites. May preferentially methylate DNA linker between 2 nucleosomal cores and is inhibited by histone H1. Plays a role in paternal and maternal imprinting. Required for methylation of most imprinted loci in germ cells. Acts as a transcriptional corepressor for ZBTB18. Recruited to trimethylated 'Lys-36' of histone H3 (H3K36me3) sites. Can actively repress transcription through the recruitment of HDAC activity. Required for genome-wide de novo methylation and is essential for the establishment of DNA methylation patterns during development.

Drugs by highest clinical status
Patented: PMID27376512-Compound-Figure3CN (inhibitor); PMID27376512-Compound-Figure3CG (inhibitor); PMID27376512-Compound-Figure3CM (inhibitor); PMID27376512-Compound-Figure2aExample1 (inhibitor); PMID27376512-Compound-MTC-424 (inhibitor); PMID27376512-Compound-MTC-427 (inhibitor); PMID27376512-Compound-MTC-422  (inhibitor); PMID27376512-Compound-MTC-423 (inhibitor)
